Set: transport vesicle membrane
Species: Homo sapiens
Database: Harmonizome dataset GO Cellular Component Annotations 2023
Description: The lipid bilayer surrounding a transport vesicle. (Gene Ontology, GO_0030658)
Link: http://amigo.geneontology.org/amigo/term/GO:0030658
Set type: cellular component
Association: gene-cellular component associations from curated gene annotations
Measurement: association by literature curation

Genes (61):
CD74, SEC23A, TMED2, ECE2, HLA-F, TMED10, SEC16A, CNIH4, SLC18A1, HFE, AQP2, SEC24B, EEF1AKMT4-ECE2, CNIH3, HLA-DQA2, HLA-DRB3, VTI1B, VAMP2, CD59, MCFD2, RASSF9, HLA-C, HLA-E, GNAO1, HLA-DRA,
HLA-DRB5, FOLR1, HLA-DRB4, B2M, HLA-B, SEC24C, GRIA1, SLC18A3, SAR1B, CA4, SEC13, CNIH1, HLA-DRB1, HLA-DPA1, SEC24D, SEC31A, GOSR2, SEC16B, SLC30A5, TGFA, SEC22B, AREG, SLC17A7, STX5, USO1,
RAB1A, HLA-DQA1, SLC18A2, HLA-DQB2, RAB3A, SEC24A, VTI1A, HLA-G, SYT1, HLA-A, LMAN1
